# DLX1 (distal-less homeobox 1)

Organism: Homo sapiens
Source: ChEA3 tissue library, endocrine glands
Content: genes co-expressed with the factor in samples of this tissue

Co-expressed genes (300):
SCGB3A1, KLK12, TRDJ2, NKX2-4, CST1, LGALS7B, SFTPA1, PPEF1, CD207, TRDJ3, TRDC, KLK11, RP11-216L13.16, COMP, PSMC1P5, SERPINA1, IGFL2, S100A5, NMB, TNFRSF8, TPPP3, KRT17, NKX6-1, HPCAL4, REN,
IFNWP19, CLU, OR51E1, FZD10, TPSD1, PALM, ETV4, UBTFL6, TPSAB1, HEYL, KLK10, LINGO1, RP11-468N14.6, COXFA4L2, GABRD, TMEM278, LRRC15, APLNR, ESPNL, INO80B-WBP1, NPW, SSTR3, LOC401913, CYP2S1, COL10A1,
CRYGN, CHST2, DOK7, PRR15, NXN, XG, APOL5, CLIP3, NFKBIL1, RPS4X, PRRX2, CD1A, ASPNAT, RP11-208G20.2, C1QTNF5, CTXN1, COX4I2, ERFE, PPP1R11, PCP4L1, GJB4, KLK5, OBP2B, MXRA8, CLDN9,
RSPO4, THEMIS3P, UBL4B, CD248, PRKAR1B, ZBTB12, PPDPF, RP11-468N14.7, RXRG, HLA-DQB2, C17orf107, FOXI2, FAM171A2, CLDN2, ELFN1, NTMT2, CYGB, CHI3L2, CCHCR1, MFAP2, BMERB1, EFHD1, ENTPD2, ADRA1B, EPYC,
CILP2, MAL, CDC42EP5, PNMA6A, PCSK1N, ANKRD65, HPCA, ECRG4, EVX1, CYSLTR2, PTCHD3P2, DUSP2, UBE2QL1, RNF224, GGCT, FOXS1, EGR4, SEMA3F, PTK7, C1QL1, NES, MRGPRE, FOXP4, UNC5B, NRARP,
AC012314.1, AC012314.2, AC012314.3, AC012314.4, AC012314.5, AC012314.6, IGFBP6, GPR4, SFRP2, SDK1, TRIR, KCNK15, GNL1, MMP11, SUSD4, SMIM22, TUBBP5, FREM3, RPS18, TIMP1, THY1, TM4SF4, CA7, CFI, GNB2,
AC016700.6, RP11-216M21.4, CTSH, NPC2, C4B_2, LAD1, ISLR, UBTD1, ITGBL1, CNN2, LCN6, HTRA1, DNASE2, VSIG2, A4GALT, CD8B2, ASCL4, RTL5, CPTP, NAALADL1, RCN3, RAB25, EIF3G, SPATA19, PLA2G12B,
RPL12, HRAS, KLK13, ZBTB42, AGER, GRM4, TMEM54, NRGN, CCL17, SLC16A11, SF3A2, HIGD1B, FN3KRP, DHRS3, SIGLEC6, BNIP3P17, OTOP1, WDR86, AGPAT2, PRKCSH, RP13-346H10.2, AC008280.3, PDLIM4, MDFI, B3GALT6,
RP11-119J18.1, STRA6, CLDN3, TMPRSS6, RP11-599B13.8, EIF3I, TSSC4, KCNA5, BACC1, PRSS2, NUTM1, HOXC5, NHERF2, HEY2, PODXL2, CNP, MMP23A, DLX3, RAMP2, LGALS3, CCR9, CDK5RAP2, CUTA, GTF2F1, UCP2,
QSOX1, MARCKSL1, EEF1G, BGN, ROM1, LY6H, TSEN34, S100A13, COPRS, GIPC3, AEBP1, METRNL, ORMDL3, LAMP5, KLK7, COL8A2, AQP5, RP1-199H16.6, EFEMP2, SFRP4, NUDT11, INHBB, CFAP144P2, AP1M2, NT5DC2,
FAM89B, MEDAG, MCAM, NENF, TMEM59L, PEX6, AIP, SLC35B2, CST5, CNPY3, CITED4, AC005255.3, CTHRC1, NHLRC1, TBX2, EEF1A1, RARA, MEA1, IGSF8, ZNF750, ZBED2, CTD-3116E22.6, FYN, ZNF784, TPT1P3,
ZNF768, RPS10, AL590763.16, RP11-561N12.6, CHIA, HPN, CTSF, CD1B, HES6, CENPB, RPS24, KDELR1, GJB3, HTRA3, HMGA1P5, LRCOL1, RIPPLY1, GARIN5A, SYNPR, ZNF524, WNT10A, PCOLCE, UNC93B1, SSC5D, AMY1C
